neurodegeneration with brain iron accumulation 2B
Caenorhabditis elegans, Alliance of Genome Resources disease annotations

A neurodegeneration with brain iron accumulation that has material basis in autosomal recessive inheritance of mutation in the PLA2G6 gene on chromosome 22q13.1.

Identifier: DOID:0110736
Synonyms: atypical neuroaxonal dystrophy; NBIA2B; Neurodegeneration With Brain Iron Accumulation, PLA2G6-Related
Parent terms: is a autosomal recessive disease; is a neurodegeneration with brain iron accumulation
Evidence codes: IEA electronic annotation

Associated genes (3):
- C45B2.6 (phospholipase A2): implicated via orthology, IEA based on PLA2G6 (Hsa)
- ipla-2 (Intracellular phospholipase A2): implicated via orthology, IEA based on PLA2G6 (Hsa)
- ipla-3 (Phospholipase A(2);phospholipase A2): implicated via orthology, IEA based on PLA2G6 (Hsa)
